# glycerol transmembrane transporter activity

Organism: Xenopus tropicalis
Source: Gene Ontology annotations
Aspect: molecular function
Evidence codes: IBA biological aspect of ancestor

Enables the transfer of glycerol from one side of a membrane to the other. Glycerol is 1,2,3-propanetriol, a sweet, hygroscopic, viscous liquid, widely distributed in nature as a constituent of many lipids.

Genes annotated directly (1):
- aqp1 (aquaporin 1 (Colton blood group)): enables, IBA

Further genes annotated to more specific terms (5):
- aqp10 (aquaporin 10)
- aqp3 (aquaporin 3 (Gill blood group))
- aqp7 (aquaporin 7)
- aqp9 (aquaporin 9)
- LOC100489930 (aquaporin-3)

Identifier: GO:0015168
Parent terms: is a carbohydrate transmembrane transporter activity; is a polyol transmembrane transporter activity
Child terms with annotated genes: glycerol channel activity (5)
